Organism: Caenorhabditis elegans
Source: WormEnrichr library GO Biological Process 2018
Set type: genes annotated to a Gene Ontology biological process

Genes (9):
dhcr-7, drd-1, F32D8.13, F35C8.5, F49E12.10, hadb-1, hmgr-1, hsd-1, mvk-1

Gene set: sterol biosynthetic process (GO:0016126)
